microRNA set: AAAGUCC
Species: Homo sapiens
Database: miEAA, miRBase Seed family mature

microRNAs (1):
- hsa-miR-6507-3p
